Gene list: kidney (part 1 of 2)
Species: Homo sapiens
Database: Harmonizome dataset GTEx Tissue Gene Expression Profiles
Description: 1: One of a pair of vertebrate organs situated in the body cavity near the spinal column that excrete waste products of metabolism, in humans are bean-shaped organs about 4 1/2 inches (11 1/2 centimeters) long lying behind the peritoneum in a mass of fatty tissue, and consist chiefly of nephrons by which urine is secreted, collected, and discharged into a main cavity whence it is conveyed by the ureter to the bladder. 2: Any of various excretory organs of invertebrate animals. (BRENDA Tissue and Enzyme Source Ontology, BTO_0000671)
Set type: tissue
Association: gene-tissue associations by differential expression of gene across tissues
Measurement: gene expression by RNA-seq

High expression (1842):
CLEC18A, CLEC18B, KCP, SLC22A2, NAT8, NYX, CLEC18C, MCCD1, CYS1, PSKH2, NPHS2, SLC47A2, TMEM207, AQP6, LYG1, SLC13A3, TMEM101, ENPP7P8, SLC34A1, CTSL3P, TMEM52B, RPS24P17, FXYD2, LAMTOR5-AS1, SLC22A6,
ABCA4, CYP27B1, KIAA1191, PDZK1, TRPV5, SLC5A10, SLC22A13, KCNJ1, TMEM174, UMOD, SLC4A9, BKGD, RPL36P2, CLTRN, SLC5A2, SLC22A12, SLC22A11, LINC00853, GGACT, RNF212B, POM121L10P, SLC12A1, SLC12A3, ATP6V1G3, LAMTOR5,
SLC22A8, ARMC7, RDH8, LSM3, IFNA14, PTH1R, SLC7A13, LINC01187, SLC2A9, SPP1, SLC6A18, GPHRB, STRA8, INSL4, HAVCR1, AQP2, MIOX, TRIM6, GALNT11, EDDM3A, LINC00113, LINC00871, DHRS4, DUSP9, CRYAA,
MSRA, CRYL1, ADGRF3, COMMD8, COA3, FXYD4, RAB11FIP3, PEPD, PDZK1P1, WNT9B, OR2T10, DNPH1, PRDM14, TAS2R2, EMX1, CHEK2P2, BSND, PFN3, TAAR6, SLC16A4, LDHC, PDF, SUCLG1, UNC5CL, CLCNKB,
SLC17A1, ASB17, RPL35AP31, BDH2P1, CNDP2, UQCRFS1P2, SLC6A13, BCRP3, ATP6V1F, SNX29, SLC3A1, MIR1227, ATP6V0D2, AMACR, SLC5A12, LINC00845, LINC00379, TMEM72, SLC17A3, UGT1A11P, AK2, ARHGEF3-AS1, RN7SL8P, CDH16, RPL7L1P13,
RBP5, PRKAB1, LINC00645, TMEM150A, IFNA17, TENM2-AS1, SPATA31F3, FAM220CP, CUBN, SLC34A3, RPL29P7, DYNLT1, ALDH6A1, LHFPL3-AS1, PARD6B, REN, PAX2, MFSD12, PSMC1P4, PRDM7, SLC6A12, CALB1, ZPLD1, CLDN16, SLC16A5,
ASS1P9, KL, RNF181, FOXI1, LINC00635, LINC00472, COL18A1-AS1, ZDHHC6, TSPAN33, IL17RB, CLCN5, WDR91, NPSR1-AS1, TMEM213, UGT1A9, FECH, GGT1, CLYBL, C10orf126, IFNA7, AGMAT, CLCNKA, RFPL4B, EEF1A1P29, ESPNP,
LINC00671, LINC01555, CMBL, SLC22A5, ACY1, AKR1B1P4, DPPA2, FRG2C, LINC00851, H2AC2P, RNA5SP67, ARHGAP24, SPAG5, FAM245A, TSEN15P1, MARK2P5, DNAJC16, RERG-AS1, TAAR8, AKR1A1, NHS-AS1, LRRC37A11P, KCNG2, SIM2, AK4,
SMPD1, BDH2, CGNL1, HMGN1P17, TINAG, RAB29, EGOT, DHRS4L2, GDF3, H2AC1, L2HGDH, KRT18P55, SLC22A24, OR10K2, PHB1, GPX3, AIFM1, RNF5, VPS37D, BPHL, SMIM2-AS1, CHRM3-AS1, NPHS1, ATOX1, CTXN3,
CDH6, PKHD1, HMGN1P30, KIFC3, TIMM10, CNBD2, UPP2, PTH2R, ZNF969P, CHTF8, SLC13A1, CCDC198, CYCSP49, MTNR1A, UGT3A1, ATP6V0A4, FDPSP5, DMRT2, CCNP, HNRNPA1P28, ATP6V1B1, LRRC28, RPS23P6, DUSP15, GLYATL1P2,
TEX55, GGTLC3, ABCC6P2, GGTLC2, AK4P1, SFXN2, SDHD, MIR140, CST13P, RBMY1A1, POU5F1P4, HOGA1, PTPRO, THAP4, FARP1-AS1, GALNT14, H2BC2P, CYREN, PODXL, DHDH, GRM7-AS3, MAGEB18, TCN2, LINC00839, ASLP1,
OCSTAMP, CRYZ, TMEM139, FARP1, ARL16, SPATA16, HNRNPA1P67, BCRP4, PDZK1IP1, DUSP23, DSCR8, DNAJC11, CLDN2, PLAAT4, TMEM252, SHOC1, CLNK, NKAIN4, TRPC7-AS1, CHODL, ESRRB, VN1R51P, DNMT3L, DCDC2, RBPMSLP,
SLCO6A1, HMX2, ADGRG1, SNORA70D, RIPPLY1, RNF152, FAM224B, ALG1L3P, LYPLA2, CTSLP8, PLA2G15, NXF5, LINC00305, ICOSLG, CIAO2B, DEFB127, MIR1302-10, AGXT2, TAB3P1, CALCR, ALDOB, H2BC1, FMR1NB, ETNK2, TMEM116,
MIX23, LHX1, NCAPD2P1, CNPPD1, NOX4, HTR3D, LGALS2, IFNWP5, TLCD1, TNKS2-DT, NHEJ1, ARMH4, DHRS4-AS1, ERVMER34-1, ACMSD, LYPLA2P1, ZNRF3-IT1, CRIPTOP6, GUCY2EP, PFKL, PRSS55, SPATA31D3, TUBB8P7, PPIAP25, FCAMR,
FAM224A, NUTM2F, PRODH2, FAM215A, GLYAT, MMP24OS, OGDHL, LINC00343, CHCHD2P7, CASR, SLC36A2, UBE2E2-DT, SLC2A3P4, PLPBP, LRP2, RSPH14, ERVV-2, GJA8, TRAPPC6A, HMGN2P38, CTSLP1, POU3F3, IMMP2L, GABARAPL1, SYCE3,
HMGB1P48, LINC00919, MIR1302-11, GGT3P, PCCA, RBBP8, OR4F13P, MIR3615, PTGER1, KCNC4-DT, MST1L, SH3TC1, RNA5SP115, OCIAD2, TRBV8-2, KRABD5P1, MAJIN, STK32B, NEURL2, MCAT, PLEKHA1, ENAM, ACSF2, GATD3, CFAP68,
AGRN, KRT8P28, UGT2B7, ALDH4A1, DDC, CAPN12, BHMT, SUOX, SULT1C2, BHMT2, NQO2, INSRR, C10orf62, MRPL28, SLC25A42, PLEKHB2, IGKV2OR22-3, PAQR5, SARS2, COX8A, FMO1, NANOGNB, GAPDHP33, RPL34P34, SLC23A3,
MAGEA4, POM121L1P, GLYATL1, OR2T11, RHEX, MIR7162, CLDN24, KCNH6, GADD45A, BCAM, IFNA16, ASB13, CTAGE10P, SPSB2, IQCF5-AS1, CA8, TCL6, ELOCP21, ASS1P11, CBX3P1, ACY3, SVOPL, LINC00423, TBC1D13, GLIS2,
MAPRE1P3, LINC00927, HOXB6, MYO3B, SIM1, OCEL1, MIR941-3, ATP1B1, OGG1, HSPD1P8, RANBP3L, RPL21P13, CRYBB3, OR2T2, PVALB, SMIM24, ERICH4, PRM3, SAMD11P1, CECR3, TAL2, AKR7A2, SDHC, SLC12A7, RTL4,
FHIT, SLC28A1, CISH, DPPA2P1, LINC00626, RAB11FIP5, MRPL21, KCNK5, ATP5IF1, MRPS6, ACSM2B, ADAMTS9-AS1, LINC01350, CDK2AP2, COMMD9, LINC00608, TRPM3, TMEM132E, SULT1C5P, OR2T5, ABHD14B, UTP4, OR7E35P, RNU6-45P, MIR1199,
OR2T6, HNF1B, ALX1, CHCHD2P5, GGT2P, EXOC3L2, QRFPR, AK4P6, ERLN, ACSM2A, TRABD2B, SLC25A51P2, DMGDH, NKAIN1P1, BCRP2, TTYH3, RASSF4, XPNPEP2, TERLR1, SMIM2, BICDL1, KCNK13, CTSLP6, UPP2-IT1, FAM151A,
PCK1, GCM1, DBI, ENTPD3-AS1, RPLP0P1, DAO, CYP4A11, ZFY-AS1, PRR13, SALL4P5, SLCO4C1, TUBBP9, LINC00555, ENPEP, PCBD1, STPG3, SLC25A10, IDNK, SHMT1, WNT8B, DPYS, NTAN1P3, SLC2A11, HECW1, MTFR1,
AIF1L, ZNHIT1, SLC22A14, KHK, CCDC148-AS1, ACAD10, LDHB, C4orf51, IGF2BP1, FTH1P27, ALS2CL, HMGB1P7, KRTAP5-8, KLHL6-AS1, BCRP1, GLDC, AURKAIP1, PPA2, LRATD2, HOXB-AS3, DACH2, FN3K, SLIRP, HAO2, COL4A3,
CASC16, ACOT4, MIR1302-5, PPP1R11P2, WDR72, ST3GAL6-AS1, DERA, GLDCP1, SGK2, KLHDC7A, TTC39A, GPC5, GNGT1, MMP24, TEX30, MICOS13, SPNS2, ZFAT-AS1, ASS1, CYP24A1, PRR30, ECHS1, TMCO2, PKLR, DAZL,
AIMP1P2, SLC7A7, PNP, AFMID, HIBCH, FEN1P1, NIT2, PPIAP23, LELP1, MRPS12, BTF3P9, CDC20B, FAM167B, BBOX1, FTCD-AS1, POLR2H, ZNRF2, GBA3, FSCB, NDUFB2-AS1, NPR3, HELT, AUH, VRK3, CLDN10-AS1,
WDR18, ACTRT2, HINT1, KCNJ16, FTCD, LYPLAL1, BPIFA2, DEFB119, BOLA3, MSH5, COL4A4, CYP1D1P, SLC22A7, SNORA77, IL33R, FAM74A3, CCDC148, LINC00488, CDH9, EEF1E1, TRAV30, MVK, SSC4D, OR10J5, PIPOX,
PIP4K2C, SUMF1, ATP5MFP6, GCGR, VPS25, WWC1, SOST, HPD, PAH, PGPEP1, RPL30P7, LINC00588, FCRLB, RNA5SP154, SLC6A19, EHHADH-AS1, ATP6V0E1P3, ZFAT, TRPC7, PAX8, CPN2, ADORA2A-AS1, NUS1P2, EHHADH, SEMG2,
MCUR1, PROZ, LINC00621, RIDA, ALDH8A1, UPB1, CYP4A22, OR2T29, PRR35, SLC17A2, FGB, CYP8B1, PCGEM1, APOM, GLTPD2, ASCL3, HRG, CYP4F9P, SLC25A47, AFM, KNG1, NAPSA, PROC, PLG, SPACA1,
C9, DHTKD1, SLC10A2, SLC26A7, ACAA1, AVP, AMY2A, SDHAF3, PATE1, GPR143, NUP214, PES1P2, IGLL3P, DDT, MYH8, CLDN19, RTP3, AGXT, SLC5A9, CRIPTO, DNAJB8, ANGPTL3, SERPINF2, MST1, CARD10,
ASB9, AFP, NR1I3, KGD4, PBLD, POU3F4, FMO4, SNORD1B, ACVR1B, TREH, PSG5, ACADSB, SLC67A1-AS, ADAM3A, MIR4665, AMYP1, PNLIP, CST9L, TACO1, RBMXP1, BTF3P14, ABCC2, SAT2, MEGF11, ZBED1P1,
CLDN14, FUOM, SP3P, ACOT12, ATP12A, HAO1, CETN1, MOB1B, BCAR1, CHDH, G6PC1, HOXB8, SYCN, RGL3, HSD11B2, IQCF5, TMEM106A, DDAH1, SLC16A13, HIBADH, GALM, PLPP4, ROPN1L-AS1, NDUFB7, PLPPR1,
SMTNL2, TNIP2, GGT8P, SLC16A12, NDUFS6, PET100, NFS1, TSPY1, PRM1, ZNF684, LIPT2, RPL34P33, SLC7A9, C5orf47, IQCF3, SCIN, SEPHS2, TTC36, CRIPTO3, SLC4A1, SOCS5P2, COA4, PIN4, SLC25A44, TLR12P,
GCHFR, MRPL34, GHRHR, KANSL1-AS1, BLOC1S5, FOXI2, ACSBG2, NDUFA6, CYB5A, LINC00955, RHBG, RENBP, MORN2, COX6A1P2, USH1C, POU5F1B, GAPDHP44, PNPO, NDUFB2, LACTB2, NIPSNAP1, NDUFA1, LINC00622, CTSH, ATP5ME,
HOXD8, RAG2, ATP5MF, CFAP221, RNA5SP301, TMEM37, CTSD, NDUFV1-DT, RNF183, XRCC6P3, CHCHD5, LINC00973, ACTL7A, GRIK1-AS1, PSMC1P2, PTCSC3, RNF186, PRM2, CCDC150, ZSCAN5C, ADI1, SNX18P2, AGPAT3, GLRX, SLC45A2,
ASPDH, ECI1, GPC5-IT1, MAIP1, CABP2, HMGCL, SLC27A4, COX7C, ACAA2, HMGB4, ADH6, GET3, TNP1, ZNF44, PPARA, ISOC2, HSP90AA4P, ASRGL1, SPANXN3, GAMTP2, HYKK, SLC30A2, ESM1, COX6A1, SPANXC,
CA12, PPIAP7, DEFB1, SLC26A4, SLC23A1, CXXC5, LINC00659, PRAMEF12, ATP11AUN, RPS27P27, SLC14A2, DLST, CRB2, PABPC1P6, SCTR, TXN2, GLOD5, MIEN1, TMEM178A, MTHFS, MUC20, CTCFL, BICC1, LINC00283, CCDC160,
TRPV4, PLSCR2, OXGR1, DPEP1, MRPL35P1, MYRFL, LINC00278, ROMO1, DOK4, HGD, AP1S1, MAGEB6, HPN, TGIF2LX, GATM, QPRT, HAVCR2, ATPAF2, PDPK1, MIR548K, KIF12, IL11, PTER, ADAM7, RNA5S9,
SLC9A4, IGF2BP2-AS1, TPD52L3, MTCH2, FTH1P19, TUBB8P5, ADORA2A, HMGB3P11, TRAV33, NDUFA11, UBE2CP3, HOXB9, LRRN4, UBE2D3P2, MACROD1, DCXR, OR2G6, SLC9A3, SH3GL3, ECHDC3, TMEM176A, CTSLP2, AKAP4, LSM4, DNAJC19P6,
HOXC-AS3, ATP5PBP2, ENPP7, OR6B1, ATP5MC3, DECR2, OLIG3, EFCAB13, IFNA10, RPS7P4, NUS1P3, HPN-AS1, ERI3, ALDH1L1, NELL1, SYNE2, TRIM71, TNRC18P2, GPRC5C, RNU6V, PCARE, RAB3IP, RHOBTB1, TTC38, RNLS,
B3GNT4, ITGB6, HOXB5, MRPS36P1, RAPGEF3, ZNF587P1, P2RY6, TRIM38, SLC13A2, RPEP6, MIR1257, SLC2A2, ACAT1, ANAPC13, TCAIM, AOC1, RPL31P7, MIR1302-3, MST1P2, PLEKHD1, SDHB, COL6A4P2, TPCN1, COX5B, ATP6V1A,
PCYT2, PLAT, GAL3ST1, SAP18, RNU7-63P, HAAO, MT1G, CER1, SPAG5-AS1, ARIH2P1, KLHDC7B, KMO, TPMT, GRB14, CTRC, CRHBP, BASP1P1, FREM2, COX6B1, TMEM82, FANCD2OS, HKDC1, UNCX, SIGIRR, SERPINC1,
HABP2, DLGAP1-AS3, MIR3936, IGF2, TARBP2, CCDC70, TMEM132E-DT, CGA, HPYR1, LYPD8, OR2A5, CFI, BABAM2, IFNA5, SHISA3, MYL12B, RPL23AP46, LINC00410, HAGLR, SUCNR1, GSTA2, HNF1A, MTND1P34, ATOH7, ATP6V0C,
COL26A1, NDUFV1, WASH5P, FAM149A, DAP3P1, CTSLP3, IFT22, SLC4A4, FGF9, NHERF4, TTLL6, ERVMER61-1, MTFP1, ATP5PD, HUNK, SNORA70F, COX7B, CNOT7P1, MRO, EPOR, RPL34P21, STPG2, SAMD5, NXPH2, FAM27E2,
FOLH1B, MRPL2, CRYAB, GLRX5, CLDN10, BAIAP2L2, OR5H6, BANF1P2, SLC25A16, MS4A10, NDUFB1, ERP27, GRPEL1, PTPN1, RAI1-AS1, METTL1, USP2, ABCC6, ZNF826P, RPA3, TMCO5B, LINC00837, HIPK2, RIPOR3, RNA5SP74,
RNF213, RASSF7, CST9, DEPDC4, CSAG3, SUGCT, PIGQ, SCRN2, CPA1, LRRC75B, MT1H, RPL35AP35, PDHA2, IFIT6P, BACE2-IT1, PCSK4, POU5F1, CCDC200, CIB1, TMEM169, GFRA4, SHBG, RNA5SP111, EPB41L5, UQCRH,
CDRT15L2, KIF3B, MRPL52, FLRT3, SLC35F6, SLC37A4, PSMD9, MYADML, CHCT1, CTSA, RMND1, SIRPAP1, TNFSF13, MACROD2-IT1, DRICH1, ZNF433, RPL36AP40, WDFY3-AS2, ANKDD1B, POLR3KP2, NEK8, RPS10P2, SYT6, NDUFB6, UGT2A3,
MRPS17, RNA5SP382, UGT1A6, FEM1AP3, MED26, TBATA, GUCY1B2, MIR659, AMN, SMIM20, RPL34-DT, ATP5MK, ARG2, GARIN5B, USP50, CCER1, PAGE5, SEC14L6, OR2A9P, ZMYND12, IGHV3-76, RFPL4AL1, THAP12P5, STARD13-AS, CDKL2,
DAB2, LINC01561, CHRNA4, ARL2, PPP2R3A, OLIG1, MTARC2, TMEM160, SLC25A35, LRRC19, NDUFC1, CNTNAP5, SYNJ2BP, VCX3B, EGF, SLC25A1P1, LAMTOR2, CAMTA1-IT1, RHOC, PKP4, MRPL19, FAM131C, KCNC4, CYP2B6, CA10,
COX14, MAGI1-AS1, NPAP1P4, TPI1P3, VAV3, SURF2, GSTT4, ERMP1, RNF151, CTRB1, MTND5P20, LINC00924, NUP58P1, ARL5AP2, ELSPBP1, RNF2P1, MRPL30, ATP5MG, NUDT8, PSPHP1, IMPA2, C2orf15, NEURL3, NDUFB3, UGT3A2,
LINC01014, SNORD45B, GMNC, SLC25A48, SLC25A11, SNF8, CYSTM1, OR2T35, RHPN1-AS1, PALM3, MIX23P5, ATP6V1E1, CTRB2, OR5AK3P, LRRC8D, NUDT6, MRPL13, MRPL44, RNA5SP515, TTTY14, TSPAN9, CYFIP2, TM4SF18, TMEM176B, TFAP2B,
RNU2-2, HOXD1, LIPC, RNY1, NDUFAF4P2, FAR1P1, MIEF2, PGK2, FRK, TBC1D21, P3H2, LGMNP1, LDHAL6EP, SLC25A39, RGS3, MKKS, FDX1, SLC4A11, CIMIP2A, COQ9, PNLIPRP1, CELA2A, PECR, PCSK1N, RTKN,
NHERF1, PRDM16-DT, RTCA, GPRC6A, ATP5MC1, MIR602, HSPD1P10, ABCC6P1, ASL, CEACAMP10, TUBB4BP2, DHRS4L1, PGGT1BP1, ARGLU1-DT, PMS2P4, MAGEC1, VWA5B1, MPC2, ANKRD30BP2, SMIM1, LIAT1, RASSF8-AS1, TRAV8-2, RHBDF1P1, CASP3P1,
ZNF410, COMMD7, UBL5, MFAP3L, TEX264, PANK1, SERF2, SCN2A, MIR1282, ACOT1, GET4, GRHPR, MGMT, AACSP1, STX3, HNF1A-AS1, GDA, TUBAL3, GYPA, TLDC2, RPL31P41, TMEM141, ASPA, LIX1, TMEM88,
KRTAP2-3, ATP5PO, EPS8L2, NRAD1, VN1R93P, ATP1A1-AS1, ZBED5-AS1, COX4I1P2, TM7SF3, SERPINA6, FOLR1, GCSHP5, ACOT6, CYB5D2, RBKS, EIF4E2, CNN2P8, DEFB116, TIMM13, ACSM5, WFDC2, VN1R64P, TRIM10, LINC00559, CABP1,
VCAM1, TOM1L1, SLC39A4, SPATA24, SMLR1, A4GNT, RARB, KIAA1549, H2AP, DANCR, AHCYL1, RNU1-19P, HSD3BP5, PAPPA2, DMRTB1, CAMK1G, KRT8P36, CTBP2P6, ENDOG, TMEM61, ADAMTSL2, HMGN3, KCNIP1, LMNTD2, WHR1,
SPNS3, ADIG, CRYM, ATP6V0B, MPC1, HSPE1, CCDC106, RPS14P4, DIO1, SLC27A2, RPS10P14, HSD3B7, MRPL58, SRMP1, SLC5A11, C1QTNF12, ALPI, CNDP1, ASB15, POLR2KP2, SLC67A1, PTPN3, FGF1, TRIM50, CR1L,
MRPL27, CYP17A1, OPA3, LRTM3, ISCU, SLC16A9, EVC, ZNF99, OR7E90P, IVNS1ABP, GAPDHP38, APCS, MYMK, ACTL9, UBE2V1P6, SPATA8, DIAPH3-AS2, MRPS16, KCNJ15, HSPD1, NPM1P25, ZNF697, BEND7, PYY, ACE2,
CALML4, EWSAT1, MT1F, FBXO17, CYLC1, HTATSF1P2, MYOM3, ZYG11A, PMM1, SLC25A30, BOLA2B, COA8, KATNAL2, PLEKHJ1, HMGB1P37, ANXA9, SEMA5B, HSD17B10, SLC2A4RG, RPL5P7, LINC01553, HDGF, F11, FIS1, ACAD8,
PRDX1, MIR4738, ATP5F1D, URAHP, RNA5SP395, KRT41P, KIF9, CPNE6, GALK2, ITGA3, CEACAMP4, SMIM10L2A, CLPS, RNA5SP103, HOXC-AS2, TRPC5OS, MIR581, PPP1R26-AS1, CIAPIN1, TEKTL1, SPAG7, RECQL5, LAMA1, GLYCTK-AS1, HOXB2,
THEM4, KRTAP9-4, SPRYD4, IAPP, BOD1L2, TPM3P7, OR2A15P, EPCIP, THPO, ATP5PF, KCNJ10, CACNA1E, AMBP, VSIG8, ATP6V1C2, PPP1R14D, SLC43A2, CPN1, METTL9, NINL, SMIM18, GDF15, KIF26B, CYP4F2, TSPAN1,
PLA2G12B, MOXD1, GOLGA6L2, SIAH3, ATP1A1, EVA1A, HBG2, TMIGD1, MCRIP2, SLC25A5, UGT2B11, HSD17B14, LPIN3, PRDX3, LINC02869, TM6SF2, FAM230A, ADAMTS16, GCSH, KRTAP4-4, AKR1B1, ZNF804B, OTOG, TPPP2, SLC22A4,
DNAAF11, CORT, LYPD4, GADL1, IQCF6, RNA5SP425, DDN, SNORA17A, BTF3P4, ACE3P, SNORD11B, NDUFA3, ALB, LINC00501, CHCHD2P9, RNA5SP229, ZNF878, ERFE, SNX30, GYPB, ICMT-DT, MIR2276, MRPL22, GLYCTK, ENPP6,
TLN2, SLC25A5-AS1, NUPR2, PRSS42P, LINC00467, LPIN2, RHPN1, TUBA3C, FOXE3, FUT6, MRPL57, RASL11B, FNTAP2, RNF224, PDE6G, RPL26L1, LINC03040, ZNRF3-AS1, EIF2S2P2, MIR2355, SMIM5, HNF4A, IYD, RPS20P2, TIPARP-AS1,
CHCHD2P6, RWDD4P1, IRX1, AJAP1, DYNC2I2, HNRNPCP9, RNA5SP352, MIR4647, RARRES2P4, HNRNPA1P15, MMP26, KLKB1, TPI1P2, KRT85, MOCS2, UBQLN3, ASCL4, PPP4R3C, TSPO2, SLC31A1P1, SPEM2, BRWD1-AS1, PPP1R16A, EPHX2, HOMER3,
HPCAL4, MRPL20P1, MRPS18B, C1D, TEKTIP1, MEIOB, PCK2, OR51G2, ANKRD7, HYAL1, PITPNM2, CDIP1, STAP1, CLUH, ACOT7, FAM217A, ADAMTS16-DT, FOLR3, DDIT4L, RPL21P129, WNK4, CCNB1IP1P2, NTRK1, CHCHD4, ZFP42,
SLC47A1, MDP1, APOOP1, GNRHR2P1, SH3YL1, CLRN3, RPL29P30, NDUFS8, HHLA2, TNP2, CA2, PCGF2, COX7A2, INS, MIA2, NDUFS4, MAP3K21, GJA3, HOXB-AS4, KRTAP4-9, TRMU, NRG3-AS1, MRPL47, SMCO3, EMCN,
SDSL, KRTAP4-2, TCIM, GCNT1P5, TUBA4B, SOD1, HOXB1, NTNG1, C10orf67, MIR135A1, BPIFA3, PLGRKT, ALLC, BOLL, CAPN3, SNORD116-14, SCARNA7, CELA2B, HBM, CMC1, ZNRF4, OR5A2, S100A5, GLUD1, HMGN1P14,
AGT, ISCA2, PACRG, OR2A14, DYNLRB1, GPHN, ERICH6, RAB17, TMIE, NAV2-AS3, MED9, RNU6-46P, AHCY, SPX, LBP, MYO6, TRIP4, COQ4, SLC52A3, ATP5F1E, LINC00543, LTO1P1, HOXD3, KRT223P, KRTAP9-8,
VCF2, ALPK2, NDUFB8, TEX44, FREM2-AS1, C1RL-AS1, SNORA54, DUSP21, AGBL4, NAGS, MED14OS, PAPPA-AS2, APCDD1L-DT, IFT43, CLUHP3, MRPL54, CST8, RNA5SP68, GSS, MARCHF9, CHURC1, ABHD11, ESRRG, PEX12P1, CTSLP4,
TSPY7P, CYP21A1P, PEBP1, SPTLC3, FRMD1, OR52B5P, DEPDC7, TBC1D14, MIR4258, TFEC, SARDH, PTGER3, FHP1, HSD17B8, TRIM15, ANK2, HOXB3, OR7E14P, G6PC2, SFXN5, CNKSR3, BIRC7, MRPS11, SLC6A8, FRMD7,
MRPS2, AHSP, XYLB, LECT2, BANF2, IGLV3-29, ODF1, LGMN, MTHFD2P1, HBA2, SMIM2-IT1, MIR615, VAMP8, ANKRD26P2, HBD, HSBP1L1, SPATA25, PAPLN, NDUFB9, NUDT14, METTL27, NRBP2, IQCH, QDPR, GSTT1,
OR10AB1P, ADM2, DMAC2, TIMD4, ZNF729, COPS9, PLCG2, MTRNR2L1, TMEM202, NPL, HAO2-IT1, PCCB, LINC00958, C1QL1, SPATA17, A4GALT, TRAPPC1, SUN3, IGLL1, COX16, ATP5F1C, DDTL, PDSS2, AADACL4, KLHDC9,
FAM107B, OR7D1P, MRPL15, DCAF8L2, VTI1B, SH3BP2, SPACA7, NUDT22, NUCB1, CATIP, LDHD, GUCD1, CHST13, KBTBD11, DNAJB3P, LRRC37A5P, KRTAP19-7, PRAME, PTPRQ, CBX1P3, ZNF69, RAB5C, LINC00605, CHCHD1, AIRE,
ZDHHC24, YTHDF3-DT, DACT2, UQCRC2P1, ARHGEF10L, SLC25A13, SLC39A13, TRPT1, ARSL, SLC25A29, RRN3P3, BCO1, IGFBP7, MIR4775, MUC19, MTTP, LINC01446

Low expression (2251):
NUDT19P5, MIR639, EIF1AX-AS1, C10orf105, RNU5E-6P, MYB-AS1, RPS3AP3, RPL12P37, RGS8, IFIT1P1, LHX3, RPL5P5, DPYD-AS2, TRBV30, PIP, KCNA10, C6orf15, FABP7P1, ANP32D, MIR4469, DRD3, ODF4, C1orf94, RPLP1P13, ZNF355P,
VN1R14P, TERF1P1, TERF1P2, UBA52P6, P2RX6P, GMCL2, SUMO1P1, ACCSL, SCDP1, HIF1AP1, HMGN2P35, RPL12P2, EEF1GP3, COX20P2, PSMB11, HNRNPCP3, CIMIP4, OR1J2, TRDV3, MIR4697, ZDHHC20P4, SUCLA2P1, LINC00696, MIR589, ARHGAP26-IT1,
ENPP7P9, RNY4P19, RUVBL1-AS1, SNORA19, OR52I2, RPS2P35, RNA5SP465, ABCC5-AS1, TNRC18P3, JTBP1, RNY1P4, MIR106B, RRM2P2, CICP23, RPS20P15, OR2B11, MRPL50P2, LARP4P, KRT8P44, TRAV2, OR6A2, RPS3AP15, RPL7AP3, HSPA8P9, H2BC3,
H2BC13, RPL17P43, DLGAP2, MTUS2-AS1, RPS7P6, AIMP1P1, GAPDHP47, OR5K1, RNA5SP449, RPL31P50, MAGEA1, LDHAP3, UBL5P2, OR5C1, RXFP3, MIR421, TAS2R18P, LINC00332, MTND4P32, RNU5A-1, SNORD116-1, FRMPD3-AS1, HNRNPA3P3, RASA3-IT1, RPL31P63,
RPL7P4, H2BC12L, MYL6P2, HIGD1AP16, PANX3, PTGDR2, RNA5SP479, SLIT2-IT1, DDX50P2, OR5B21, H4C10P, FOXN3-AS2, SRSF10P1, HNRNPKP1, ATP6V0E1P1, PTH, RNU5A-6P, LAP3P1, MTND1P3, RPL7P56, RNA5SP129, SNORD8, VENTXP6, HNRNPA1P71, ISCA2P1,
FABP5P11, CLDN17, MIR3665, RPS27P15, EEF1A1P24, OR7E1P, NAA11, FERD3L, RBMX2P5, PABPC1L2B, PSG3, NIP7P2, CNKSR2, PAEP, CSN2, PPIAP10, GPR42, GH2, ZFX-AS1, TEX13B, PPP2R2DP1, ATP1B4, PRICKLE2-AS2, PSG10P, OR2T4,
LIM2, WFDC13, RPL36AP15, SINHCAFP2, RNU6-2, CARD18, C1orf146, SERPINB10, OR1C1, OR3D1P, TAS2R62P, MYO16-AS1, IGHJ1, SAMD7, SLC1A4, GPR119, OPRPN, IGHJ2, RPL37P23, HNRNPKP3, PARP4P2, MTND2P26, SLCO1B3, PSG11, CRYGC,
IGKV1D-43, RPS4XP18, HNRNPA1P68, OR13G1, IGHV4OR15-8, LINC00596, NBPF6, MIR137HG, GOLGA8S, TRAV10, KERA, SPINK6, RLBP1, OR7E101P, GPR25, OR2L2, RSF1-IT1, PAX1, RPS20P35, FAM106A, LINC01620, UBE2D3P1, WASIR1, FTH1P24, POLRMTP1,
ERGIC2, IGHV3-66, YIPF4, KLHL15, OR2T8, SRP68P2, KRT77, ASCC3, MTDH, UFL1, RTP1, KRT3, IL22, SEPTIN7P7, RPS3AP49, ENPP7P1, PSMA2, RPL4P3, DSG4, ATAD2, IGLV5-37, ZNF29P, FAHD2P1, ABCE1, CLRN1,
USP32P2, BOP1, TNR, MTND3P10, EIF4A1P5, DDX18P5, TSSK1A, IGLV2-5, GALNT1, PRDM12, SNORA11, IGKV3-7, MIA3, POTEH, KLHL28, KRT8P43, HBS1L, FAM86EP, LCN15, RPS3P6, ELL2P1, PPP1R3A, ASCL1, DISC1FP1, PSMD12
